FAAP100 (Homo sapiens): relations recorded in curated interaction databases

FAAP100 interacts with AARSD1 (IntAct/BioGRID) [PMID 32296183]; ALK (IntAct/BioGRID) [PMID 35384245]; APP (BioGRID) [PMID 21832049]; ARID3C (BioGRID) [PMID 33961781]; ATRIP (BioGRID) [PMID 23723247]; BEX4 (BioGRID) [PMID 33961781]; BLM (BioGRID) [PMID 22343915]; BOLA3 (BioGRID) [PMID 33961781]; BRCA1 (IntAct/BioGRID) [PMID 29656893]; CACNG8 (BioGRID) [PMID 33961781]; CARD17P (BioGRID) [PMID 33961781]; CDK18 (IntAct/BioGRID) [PMID 26496610]; CENPS (BioGRID) [PMID 20347428, 20347429, 22343915]; CENPX (BioGRID) [PMID 20347428]; CFTR (IntAct) [PMID 35156780]; CHP2 (BioGRID) [PMID 33961781]; COPS9 (BioGRID) [PMID 33961781]; CTAG2 (BioGRID) [PMID 33961781]; CYCS (BioGRID) [PMID 33961781]; CYS1 (BioGRID) [PMID 33961781]; DEUP1 (IntAct/BioGRID) [PMID 26186194, 28514442]; DUSP10 (BioGRID) [PMID 28675297]; ESPN (BioGRID) [PMID 33961781]; FAAP20 (BioGRID) [PMID 22343915, 22705371]; FAAP24 (BioGRID) [PMID 22343915].
FAAP100 interacts with FAM167A (IntAct/BioGRID) [PMID 28514442, 33961781]; FANCA (IntAct/BioGRID/HPRD) [PMID 17396147, 20347428, 22343915, 22705371, 35271311]; FANCB (IntAct/BioGRID/HPRD) [PMID 17396147, 22343915, 27986371]; FANCC (BioGRID) [PMID 22343915, 27986371]; FANCD2 (BioGRID) [PMID 31180492]; FANCE (BioGRID) [PMID 22343915]; FANCF (BioGRID) [PMID 22343915, 27986371]; FANCG (IntAct/BioGRID) [PMID 17396147, 20347429, 22343915]; FANCL (IntAct/BioGRID/HPRD) [PMID 17396147, 20347429, 22343915, 24910428]; FANCM (IntAct/BioGRID/HPRD) [PMID 16116422, 17396147, 18285517, 20347428, 22343915, 26625197]; FOS (IntAct/BioGRID) [PMID 25609649]; FOSL1 (BioGRID) [PMID 33961781]; FOXF2 (BioGRID) [PMID 33961781]; FRAT2 (BioGRID) [PMID 33961781]; GGA1 (IntAct/BioGRID) [PMID 28514442]; GPHA2 (IntAct/BioGRID) [PMID 26186194, 28514442, 33961781]; GRK7 (BioGRID) [PMID 33961781]; HOXA1 (IntAct/BioGRID) [PMID 32296183]; IGDCC4 (BioGRID) [PMID 33961781]; IL6R (IntAct/BioGRID) [PMID 28514442]; INSYN2A (IntAct/BioGRID) [PMID 28514442]; KAAG1 (BioGRID) [PMID 33961781]; KCNC3 (BioGRID) [PMID 33961781]; KIR2DL2 (BioGRID) [PMID 33961781]; KRT222 (BioGRID) [PMID 33961781].
FAAP100 interacts with KRT3 (BioGRID) [PMID 33961781]; KRT31 (BioGRID) [PMID 33961781]; KRT33B (BioGRID) [PMID 33961781]; KRT34 (BioGRID) [PMID 33961781]; KRT37 (BioGRID) [PMID 33961781]; KRT38 (BioGRID) [PMID 33961781]; KRT39 (BioGRID) [PMID 33961781]; KRT40 (BioGRID) [PMID 33961781]; LINC00839 (BioGRID) [PMID 30631154]; LURAP1 (BioGRID) [PMID 33961781]; MDFI (IntAct/BioGRID) [PMID 25416956]; MICALL1 (BioGRID) [PMID 33961781]; MPL (BioGRID) [PMID 33961781]; MTURN (BioGRID) [PMID 33961781]; NANOS1 (BioGRID) [PMID 33961781]; NHSL3 (BioGRID) [PMID 33961781]; OLFM4 (IntAct/BioGRID) [PMID 26186194, 28514442]; P4HA2 (IntAct/BioGRID) [PMID 28514442]; PABPN1L (BioGRID) [PMID 33961781]; PACS1 (IntAct/BioGRID) [PMID 27173435]; PCDHGA4 (BioGRID) [PMID 33961781]; PLEKHO2 (IntAct/BioGRID) [PMID 26186194, 28514442]; POC1A (BioGRID) [PMID 33961781]; POU3F1 (BioGRID) [PMID 33961781]; PTGES3L-AARSD1 (IntAct/BioGRID) [PMID 32296183].
FAAP100 interacts with RASSF8 (IntAct/BioGRID) [PMID 26186194, 28514442, 33961781]; RIGI (BioGRID) [PMID 32513696]; RIPPLY3 (BioGRID) [PMID 33961781]; RMI1 (BioGRID) [PMID 22343915]; RMI2 (BioGRID) [PMID 22343915]; RPL22L1 (IntAct/BioGRID) [PMID 26186194, 28514442]; RPUSD4 (BioGRID) [PMID 33961781]; S100A2 (BioGRID) [PMID 33961781]; SCRIB (BioGRID) [PMID 33961781]; SEPTIN14 (BioGRID) [PMID 33961781]; SGF29 (IntAct/BioGRID) [PMID 26186194, 28514442, 33961781]; SHOX (BioGRID) [PMID 33961781]; SKA2 (BioGRID) [PMID 33961781]; SNAP29 (IntAct/BioGRID) [PMID 26186194, 28514442, 33961781]; SNX21 (IntAct/BioGRID) [PMID 28514442, 33961781]; SPRR2D (BioGRID) [PMID 33961781]; STX5 (IntAct/BioGRID) [PMID 26186194, 28514442]; SYNGAP1 (BioGRID) [PMID 33961781]; TAFA3 (IntAct/BioGRID) [PMID 28514442, 33961781]; TOP3A (BioGRID) [PMID 22343915]; TOP3B (BioGRID) [PMID 35748872]; TRIM67 (BioGRID) [PMID 36215168]; TSKS (IntAct/BioGRID) [PMID 28514442, 33961781]; TSPY2 (BioGRID) [PMID 33961781]; UBE2T (IntAct/BioGRID) [PMID 28514442].
FAAP100 interacts with WHAMMP3 (BioGRID) [PMID 33961781].
FAAP100 is in a complex with FAAP20 (IntAct) [PMID 14681455, 19965384, 22343915, 24773018, 24910428, 31666700]; FAAP24 (CORUM) [PMID 17396147]; FANCA (IntAct/CORUM) [PMID 12724401, 14681455, 15502827, 17396147, 19965384, 22343915 and 3 more]; FANCB (IntAct/CORUM) [PMID 12724401, 14681455, 15502827, 17396147, 19965384, 22343915 and 3 more]; FANCC (IntAct/CORUM) [PMID 12724401, 14681455, 15502827, 17396147, 19965384, 22343915 and 3 more]; FANCE (IntAct/CORUM) [PMID 12724401, 14681455, 15502827, 17396147, 19965384, 22343915 and 3 more]; FANCF (IntAct/CORUM) [PMID 12724401, 14681455, 15502827, 17396147, 19965384, 22343915 and 3 more]; FANCG (IntAct/CORUM) [PMID 12724401, 14681455, 15502827, 17396147, 19965384, 22343915 and 3 more]; FANCL (IntAct/CORUM) [PMID 12724401, 14681455, 15502827, 17396147, 19965384, 22343915 and 3 more]; FANCM (CORUM) [PMID 15502827, 17396147]; RMI1 (CORUM) [PMID 12724401].